# resistance to chemicals: decreased (macrolide antibiotic)

Organism: Saccharomyces cerevisiae S288C
Source: Saccharomyces Genome Database phenotype annotations

Genes whose perturbation gives this phenotype (36):
- VMA1 (H(+)-transporting V1 sector ATPase subunit A): null, heterozygous diploid, systematic mutation set PMID:24360837
- RTG3 (Rtg3p): null, heterozygous diploid, systematic mutation set PMID:24360837
- PMA1 (H(+)-exporting P2-type ATPase PMA1): null, heterozygous diploid, systematic mutation set PMID:24360837
- ELO3 (fatty acid elongase ELO3): null, heterozygous diploid, systematic mutation set PMID:24360837
- VMA16 (H(+)-transporting V0 sector ATPase subunit c''): null, heterozygous diploid, systematic mutation set PMID:24360837
- RET3 (coatomer subunit zeta): null, heterozygous diploid, systematic mutation set PMID:24360837
- VTA1 (Vta1p): null, homozygous diploid, systematic mutation set PMID:24360837
- MRF1 (Mrf1p): null, heterozygous diploid, systematic mutation set PMID:24360837
- SET6 (Set6p): null, heterozygous diploid, systematic mutation set PMID:24360837
- SNF7 (ESCRT-III subunit protein SNF7): null, heterozygous diploid, systematic mutation set PMID:24360837
- YOR331C: null, heterozygous diploid, systematic mutation set PMID:24360837
- YOR1 (ATP-binding cassette transporter YOR1): null, heterozygous diploid, systematic mutation set PMID:24360837; null, homozygous diploid, systematic mutation set PMID:24360837
- YPL136W: null, heterozygous diploid, systematic mutation set PMID:24360837
- VMA3 (H(+)-transporting V0 sector ATPase subunit c): null, heterozygous diploid, systematic mutation set PMID:24360837
- SMF1 (divalent metal ion transporter SMF1): null, homozygous diploid, systematic mutation set PMID:24360837
- APM3 (Apm3p): null, heterozygous diploid, systematic mutation set PMID:24360837
- DID2 (Did2p): null, homozygous diploid, systematic mutation set PMID:24360837
- ARE1 (sterol acyltransferase): null, heterozygous diploid, systematic mutation set PMID:24360837
- YDR203W: null, homozygous diploid, systematic mutation set PMID:24360837
- VMA7 (H(+)-transporting V1 sector ATPase subunit F): null, heterozygous diploid, systematic mutation set PMID:24360837
- RAV2 (Rav2p): null, homozygous diploid, systematic mutation set PMID:24360837
- OPI8 (Dubious open reading frame; unlikely to encode a functional protein, based on available experimental and comparative sequence data; partially overlaps verified gene DID2/YKR035W-A): null, homozygous diploid, systematic mutation set PMID:24360837
- VPS60 (Vps60p): null, homozygous diploid, systematic mutation set PMID:24360837
- IPT1 (inositolphosphotransferase): null, homozygous diploid, systematic mutation set PMID:24360837
- VAC7 (Vac7p): null, homozygous diploid, systematic mutation set PMID:24360837
- PDR16 (phosphatidylinositol transporter): null, homozygous diploid, systematic mutation set PMID:24360837
- VMA10 (H(+)-transporting V1 sector ATPase subunit G): null, heterozygous diploid, systematic mutation set PMID:24360837
- COG3 (Golgi transport complex subunit COG3): null, heterozygous diploid, systematic mutation set PMID:24360837
- POP2 (CCR4-NOT core DEDD family RNase subunit POP2): null, heterozygous diploid, systematic mutation set PMID:24360837
- BRP1 (Brp1p): null, heterozygous diploid, systematic mutation set PMID:24360837
- YNL190W (uncharacterized protein): null, heterozygous diploid, systematic mutation set PMID:24360837
- CDC73 (Cdc73p): null, heterozygous diploid, systematic mutation set PMID:24360837
- YCL007C: null, heterozygous diploid, systematic mutation set PMID:24360837
- VMA11 (H(+)-transporting V0 sector ATPase subunit c'): null, heterozygous diploid, systematic mutation set PMID:24360837
- VMA4 (H(+)-transporting V1 sector ATPase subunit E): null, heterozygous diploid, systematic mutation set PMID:24360837
- YPR170C: null, homozygous diploid, systematic mutation set PMID:24360837

Parent terms: is a resistance to chemicals: decreased
